Organism: Canis lupus familiaris
Source: Gene Ontology annotations
Aspect: biological process
Evidence codes: IEA electronic annotation

Genes annotated directly (1):
- GDF15 (growth differentiation factor 15): involved in, IEA

Further genes annotated to more specific terms (138):
A0A8I3NHE7, A0A8I3NP28, A0A8I3NXE5, A0A8I3PI24, A0A8I3PR58, A0A8I3S5X5, ABL1, ADPRS, AIF1, ANKZF1, APOA4, AQP1, ARHGEF2, ARNT, ATF2, ATF4, ATG5, ATM, ATP13A2, BRF2, CASP3, CAT, CAV1, CCS, CD36,
CHCHD2, CRYGD, CUL1, CYGB, DDIT3, DHRS2, ECT2, EDN1, EDNRA, EIF2S1, FABP1, FANCC, FER, FOS, FOXO1, FOXO3, G6PD, GPR37, GPR37L1, GPX1, GPX2, GPX4, GPX5, GPX6, GPX7,
GPX8, GSR, HDAC6, HIF1A, HTRA2, IL6, KEAP1, LONP1, LRRC8D, LRRC8E, LRRK2, MAP3K5, MAPK13, MAPK7, MB, MGST1, MMP3, MSRA, MT-III, MYLK, NET1, NFE2L2, NLK, NQO1, OGG1,
OSER1, OXSR1, PDCD10, PDK2, PEX10, PEX12, PEX13, PEX14, PEX2, PINK1, PJVK, PKD2, PLA2R1, PLEC, PNPT1, PPEF2, PPIF, PRDX1, PRDX2, PRDX5, PRKAA1, PRKAA2, PRKCD, PYCR1, PYCR2,
PYROXD1, RAD52, RELA, RHOB, ROMO1, RPS3, SCN7A, SELENOS, SERPINB6, SESN2, SETX, SLC4A11, SNCA, SOD1, SOD2, SOD3, SRC, SRXN1, STK25, STK26, STK39, STX2, STX4, TET1, TMEM161A,
TRPA1, TRPM2, TRPV3, TRPV4, TXNRD1, TXNRD2, TXNRD3, UCP1, VRK2, WNK1, WNT16, ZFP36L1, ZNF580

GO term: cellular response to chemical stress
Any process that results in a change in state or activity of a cell (in terms of movement, secretion, enzyme production, gene expression, etc.) as a result of a chemical stimulus indicating the organism is under stress.
Identifier: GO:0062197
Parent terms: is a cellular response to stress; is a cellular response to chemical stimulus
Child terms with annotated genes: cellular response to oxidative stress (118); cellular response to hyperoxia (2); cellular response to hydrostatic pressure (2); cellular response to osmotic stress (17); cellular response to nitrosative stress (3)
